Y-39983
Homo sapiens, Probes & Drugs

Targets (28):
- PRKD3 (protein kinase D3): biochemical pActivity 6.12
- MAP3K5 (mitogen-activated protein kinase kinase kinase 5): biochemical pActivity 4.3
- PRKACA (protein kinase cAMP-activated catalytic subunit alpha): biochemical pActivity 4.63
- ROCK2 (Rho associated coiled-coil containing protein kinase 2): biochemical pActivity 8.44; cellular pActivity 6.82
- CSNK1A1 (casein kinase 1 alpha 1): biochemical pActivity 5.94
- SIK3 (SIK family kinase 3): biochemical pActivity 7.15
- CSNK2A2 (casein kinase 2 alpha 2): biochemical pActivity 5.56
- PKN2 (protein kinase N2): biochemical pActivity 7.55
- MARK3 (microtubule affinity regulating kinase 3): biochemical pActivity 4.42
- CDK9 (cyclin dependent kinase 9): biochemical pActivity 5.87
- CDC42BPB (CDC42 binding protein kinase beta): biochemical pActivity 7.47
- TAOK1 (TAO kinase 1): biochemical pActivity 5.69
- PRKCQ (protein kinase C theta): biochemical pActivity 7.05
- PRKD2 (protein kinase D2): biochemical pActivity 6.24
- BMP2K (BMP2 inducible kinase): biochemical pActivity 6.75
- PRKCD (protein kinase C delta): biochemical pActivity 7.47
- GSK3A (glycogen synthase kinase 3 alpha): biochemical pActivity 5.96
- CIT (citron rho-interacting serine/threonine kinase): biochemical pActivity 7.15
- ROCK1 (Rho associated coiled-coil containing protein kinase 1): biochemical pActivity 7.55; cellular pActivity 6.1
- PRKCA (protein kinase C alpha): biochemical pActivity 5.49
- PKN1 (protein kinase N1): biochemical pActivity 6.6
- BMPR1A (bone morphogenetic protein receptor type 1A): biochemical pActivity 6.47
- CSNK1G3 (casein kinase 1 gamma 3): biochemical pActivity 6.11
- MAP4K4 (mitogen-activated protein kinase kinase kinase kinase 4): biochemical pActivity 6.02
- AAK1 (AP2 associated kinase 1): biochemical pActivity 6.91
- PRKCB (protein kinase C beta): biochemical pActivity 5.22
- CLK1 (CDC like kinase 1): biochemical pActivity 7.75
- GSK3B (glycogen synthase kinase 3 beta): biochemical pActivity 6.03
